Organism: Homo sapiens
Source: miEAA, GO Annotations indirect mature

microRNAs (288):
hsa-miR-4310, hsa-miR-4298, hsa-miR-1207-3p, hsa-miR-4274, hsa-miR-106a-5p, hsa-miR-4714-5p, hsa-miR-3184-5p, hsa-miR-4698, hsa-miR-744-5p, hsa-miR-1468-3p, hsa-miR-3909, hsa-miR-17-5p, hsa-miR-4761-3p, hsa-miR-6852-3p, hsa-miR-1827, hsa-miR-6780a-3p, hsa-miR-4313, hsa-miR-503-5p, hsa-miR-3621, hsa-miR-497-5p, hsa-miR-4292, hsa-miR-146b-5p, hsa-miR-6753-5p, hsa-miR-376b-3p, hsa-miR-4800-5p,
hsa-miR-4679, hsa-miR-4651, hsa-miR-29a-3p, hsa-miR-6509-3p, hsa-miR-93-3p, hsa-miR-8057, hsa-miR-646, hsa-miR-6837-5p, hsa-miR-1226-3p, hsa-miR-3173-3p, hsa-miR-3126-5p, hsa-miR-1914-3p, hsa-miR-4303, hsa-miR-101-3p, hsa-miR-1252-5p, hsa-miR-6086, hsa-miR-766-3p, hsa-miR-4710, hsa-miR-1302, hsa-miR-6736-5p, hsa-miR-4691-5p, hsa-miR-6894-5p, hsa-miR-122b-5p, hsa-miR-608, hsa-miR-4281,
hsa-miR-6895-5p, hsa-miR-648, hsa-miR-665, hsa-miR-4697-5p, hsa-miR-7153-5p, hsa-miR-7851-3p, hsa-miR-125a-3p, hsa-miR-6720-5p, hsa-miR-6507-3p, hsa-miR-6840-3p, hsa-miR-4731-5p, hsa-miR-4789-3p, hsa-miR-4677-3p, hsa-miR-3175, hsa-miR-6811-5p, hsa-miR-195-5p, hsa-miR-4535, hsa-miR-4794, hsa-miR-7157-5p, hsa-miR-4755-5p, hsa-miR-4524b-5p, hsa-miR-133a-3p, hsa-miR-6893-5p, hsa-miR-3929, hsa-miR-548aj-5p,
hsa-miR-8063, hsa-miR-761, hsa-miR-26b-5p, hsa-miR-6504-5p, hsa-miR-6776-5p, hsa-miR-30b-5p, hsa-miR-610, hsa-miR-6753-3p, hsa-miR-6769a-3p, hsa-miR-19a-3p, hsa-miR-99b-5p, hsa-miR-221-3p, hsa-let-7d-5p, hsa-miR-3156-3p, hsa-miR-6887-3p, hsa-miR-3611, hsa-miR-769-5p, hsa-miR-4283, hsa-miR-615-3p, hsa-miR-4446-5p, hsa-miR-196a-5p, hsa-miR-4643, hsa-miR-2114-5p, hsa-miR-6891-5p, hsa-miR-548aw,
hsa-miR-202-3p, hsa-miR-93-5p, hsa-miR-1225-3p, hsa-miR-1199-5p, hsa-miR-4728-5p, hsa-miR-7107-3p, hsa-miR-3064-5p, hsa-miR-4653-5p, hsa-miR-4779, hsa-miR-659-5p, hsa-let-7a-5p, hsa-miR-424-5p, hsa-miR-708-5p, hsa-miR-4721, hsa-miR-548g-5p, hsa-miR-323a-3p, hsa-miR-1233-3p, hsa-miR-4734, hsa-miR-4443, hsa-miR-1249-5p, hsa-miR-142-3p, hsa-miR-1915-3p, hsa-miR-4301, hsa-miR-195-3p, hsa-miR-6797-5p,
hsa-miR-6848-5p, hsa-miR-6801-3p, hsa-miR-376a-3p, hsa-miR-1226-5p, hsa-miR-7160-5p, hsa-miR-7843-3p, hsa-miR-6512-3p, hsa-let-7e-5p, hsa-miR-5589-5p, hsa-miR-4768-3p, hsa-miR-512-3p, hsa-miR-6734-5p, hsa-miR-139-3p, hsa-miR-4488, hsa-miR-6847-3p, hsa-miR-301a-5p, hsa-miR-6834-5p, hsa-miR-6511b-5p, hsa-miR-4649-3p, hsa-let-7f-5p, hsa-miR-1-3p, hsa-miR-4786-3p, hsa-miR-3139, hsa-miR-505-5p, hsa-miR-6795-3p,
hsa-miR-301b-5p, hsa-miR-4433a-5p, hsa-miR-765, hsa-miR-5194, hsa-miR-532-3p, hsa-miR-24-3p, hsa-miR-6849-3p, hsa-miR-6771-5p, hsa-miR-631, hsa-miR-222-3p, hsa-miR-484, hsa-miR-6756-5p, hsa-miR-8071, hsa-miR-6764-5p, hsa-miR-106b-5p, hsa-miR-4478, hsa-miR-5089-5p, hsa-miR-6865-3p, hsa-miR-6791-5p, hsa-miR-423-5p, hsa-miR-4500, hsa-miR-637, hsa-miR-4308, hsa-miR-485-5p, hsa-miR-494-3p,
hsa-miR-6825-5p, hsa-miR-1248, hsa-miR-3619-5p, hsa-miR-6879-3p, hsa-miR-4433b-5p, hsa-miR-98-5p, hsa-miR-1289, hsa-miR-4667-3p, hsa-miR-4722-5p, hsa-miR-6884-5p, hsa-miR-149-5p, hsa-miR-181a-2-3p, hsa-miR-146a-5p, hsa-miR-7154-3p, hsa-miR-6883-5p, hsa-miR-4701-3p, hsa-miR-940, hsa-miR-218-5p, hsa-miR-4649-5p, hsa-miR-6835-5p, hsa-miR-103a-3p, hsa-miR-1913, hsa-miR-767-3p, hsa-miR-6815-3p, hsa-miR-1237-5p,
hsa-miR-664a-5p, hsa-miR-19b-3p, hsa-miR-492, hsa-miR-6808-5p, hsa-miR-642a-5p, hsa-miR-548f-5p, hsa-miR-3620-3p, hsa-miR-92a-3p, hsa-miR-6868-3p, hsa-miR-548x-5p, hsa-miR-3940-3p, hsa-miR-3616-3p, hsa-miR-520d-5p, hsa-let-7g-5p, hsa-miR-4726-3p, hsa-miR-6792-3p, hsa-miR-7977, hsa-miR-6826-3p, hsa-miR-524-5p, hsa-miR-6785-5p, hsa-miR-3908, hsa-miR-4648, hsa-let-7i-5p, hsa-miR-34a-5p, hsa-miR-4676-5p,
hsa-miR-6875-5p, hsa-miR-3921, hsa-miR-3661, hsa-miR-324-3p, hsa-miR-595, hsa-miR-766-5p, hsa-miR-6782-5p, hsa-miR-15b-5p, hsa-miR-6506-5p, hsa-miR-4524a-5p, hsa-miR-6746-5p, hsa-miR-16-5p, hsa-miR-1252-3p, hsa-miR-1470, hsa-miR-2276-5p, hsa-miR-483-3p, hsa-miR-4685-5p, hsa-miR-3974, hsa-miR-4293, hsa-miR-4522, hsa-miR-6792-5p, hsa-miR-6729-5p, hsa-miR-600, hsa-miR-6751-3p, hsa-miR-10b-5p,
hsa-let-7c-5p, hsa-miR-4458, hsa-miR-575, hsa-miR-6766-5p, hsa-miR-6081, hsa-miR-6515-5p, hsa-miR-5006-3p, hsa-miR-377-5p, hsa-miR-6852-5p, hsa-let-7b-5p, hsa-miR-1294, hsa-miR-193b-3p, hsa-miR-6861-3p, hsa-miR-103b, hsa-miR-6738-5p, hsa-miR-466, hsa-miR-155-5p, hsa-miR-210-5p, hsa-miR-433-3p, hsa-miR-619-5p, hsa-miR-1260b, hsa-miR-15a-5p, hsa-miR-4284, hsa-miR-6810-3p, hsa-miR-28-5p,
hsa-miR-7160-3p, hsa-miR-2276-3p, hsa-miR-1237-3p, hsa-miR-6752-3p, hsa-miR-6722-5p, hsa-miR-7-5p, hsa-miR-370-5p, hsa-miR-5588-3p, hsa-miR-6846-5p, hsa-miR-149-3p, hsa-miR-6838-5p, hsa-miR-1229-3p, hsa-miR-1262

microRNA set: protein localization to phagophore assembly site (GO:0034497)
